PAR polarity complex
Drosophila melanogaster, Gene Ontology annotations

A protein kinase complex that is required for the establishment of a cell polarity axis during the cell division cycle. Binds directly to activated CDC42 GTPase and is required for orchestrating a cellular gradient of CDC42. In S. cerevisiae components are: BEM1, CDC24 and CLA4; from worms to vertebrates it contains a PAR6 protein, PAR3 protein and an atypical PKC.

Identifier: GO:0120157
Synonyms: apical polarity complex
Parent terms: is a serine/threonine protein kinase complex
Aspect: cellular component
Evidence codes: IPI physical interaction; NAS non-traceable author statement

Genes annotated directly (3):
- aPKC (atypical protein kinase C): part of, NAS PMID:20392741; IPI with par-6, baz PMID:32084408
- baz (bazooka): part of, NAS PMID:20392741; IPI with aPKC, par-6 PMID:32084408
- par-6 (par-6): part of, NAS PMID:20392741; IPI with aPKC, baz PMID:32084408
